# ZNF341 (zinc finger protein 341) (part 3 of 3)

Organism: Homo sapiens
Source: TFLink, small- and large-scale evidence

Targets, continued:
RAET1G, RAI1, RAI14, RAI2, RALBP1, RALGAPA1, RALGAPB, RALGDS, RALGPS1, RALGPS2, RALY, RALYL, RAMAC, RAN, RANBP1, RANBP10, RANBP3, RANBP9, RANGAP1, RANGRF, RAP1GAP, RAP1GAP2, RAP1GDS1, RAP2A, RAP2B,
RAP2C, RAPGEF2, RAPGEF3, RAPGEF4, RAPGEF5, RAPGEF6, RAPH1, RARA, RARB, RARG, RASA1, RASA2, RASA3, RASA4, RASAL2, RASD2, RASEF, RASGEF1C, RASGRP1, RASGRP2, RASGRP4, RASIP1, RASL10A, RASL10B, RASL11B,
RASSF1, RASSF2, RASSF3, RASSF5, RASSF6, RASSF8, RAVER1, RB1, RB1CC1, RBBP4, RBBP5, RBBP6, RBBP7, RBBP8, RBBP9, RBFA, RBFOX2, RBFOX3, RBL2, RBM12, RBM14, RBM15, RBM20, RBM22, RBM23,
RBM24, RBM25, RBM26, RBM27, RBM28, RBM3, RBM34, RBM38, RBM39, RBM4, RBM42, RBM43, RBM47, RBM4B, RBM5, RBM6, RBM7, RBMS1, RBMS2, RBMS3, RBMX, RBMX2, RBMXL1, RBP1, RBPJ,
RBPMS, RC3H2, RCAN1, RCAN2, RCAN3, RCBTB1, RCBTB2, RCC1, RCC1L, RCC2, RCCD1, RCHY1, RCL1, RCN1, RCN2, RCN3, RCOR1, RCOR2, RCOR3, RCSD1, RDH10, RDH11, RDH13, RDX, RECQL4,
REEP2, REEP5, REEP6, REL, RELA, RELL1, RELL2, RELT, REM1, REM2, REPIN1, REPS1, RERE, RESF1, RET, RETREG2, RETREG3, RETSAT, REV1, REV3L, REX1BD, REXO2, REXO5, RFC1, RFC2,
RFC4, RFESD, RFFL, RFK, RFTN1, RFX1, RFX3, RFX5, RFX7, RGL1, RGL2, RGMB, RGP1, RGS1, RGS10, RGS12, RGS14, RGS16, RGS2, RGS20, RGS3, RGS4, RGS5, RGS7BP, RGS8,
RGS9BP, RHBDD3, RHBDF1, RHBDF2, RHBDL3, RHCE, RHEB, RHEX, RHOB, RHOBTB1, RHOBTB2, RHOBTB3, RHOC, RHOF, RHOG, RHOH, RHOQ, RHOT1, RHOT2, RHPN2, RIBC1, RIC8A, RIC8B, RICTOR, RIDA,
RIF1, RIGI, RILPL2, RIMKLB, RIMOC1, RIMS1, RIMS2, RIMS4, RIN1, RIN3, RING1, RINT1, RIOK1, RIOX2, RIPK1, RIPK2, RIPOR1, RIPOR2, RIT1, RLIG1, RLIM, RMC1, RMDN1, RMDN3, RMI1,
RMND1, RMND5B, RMP64, RNASE4, RNASE6, RNASEH1, RNASEH2A, RNASEH2B, RNASEK, RNASEK-C17orf49, RNASET2, RND1, RND2, RND3, RNF10, RNF103, RNF11, RNF111, RNF114, RNF115, RNF122, RNF123, RNF125, RNF126, RNF128,
RNF13, RNF130, RNF135, RNF138, RNF139, RNF14, RNF141, RNF144B, RNF145, RNF146, RNF152, RNF157, RNF166, RNF167, RNF168, RNF182, RNF187, RNF19A, RNF2, RNF207, RNF208, RNF214, RNF216, RNF217, RNF220,
RNF225, RNF25, RNF26, RNF31, RNF34, RNF38, RNF4, RNF40, RNF41, RNF43, RNF44, RNF6, RNFT1, RNH1, RNMT, RNPEP, RNPEPL1, RNPS1, RO60, ROBO1, ROBO2, ROBO3, ROCK1, ROCK2, ROM1,
ROMO1, ROPN1L, ROR1, ROR2, RORA, RP2, RPA2, RPA3, RPAIN, RPAP1, RPAP2, RPE65, RPF1, RPF2, RPGR, RPGRIP1L, RPH3AL, RPL10, RPL10A, RPL12, RPL13, RPL15, RPL22, RPL22L1, RPL23,
RPL26, RPL26L1, RPL27, RPL29, RPL3, RPL35, RPL36A, RPL36A-HNRNPH2, RPL37, RPL38, RPL39, RPL4, RPL5, RPL7, RPL7A, RPL7L1, RPLP0, RPLP2, RPN1, RPN2, RPP21, RPP25L, RPP30, RPP38, RPP40,
RPRD1A, RPRD1B, RPRD2, RPRM, RPRML, RPS12, RPS15, RPS15A, RPS16, RPS17, RPS19, RPS19BP1, RPS24, RPS27, RPS27A, RPS27L, RPS29, RPS4X, RPS6, RPS6KA1, RPS6KA2, RPS6KA3, RPS6KA4, RPS6KA5, RPS6KB2,
RPS6KC1, RPS6KL1, RPS7, RPS9, RPTOR, RPUSD1, RPUSD3, RRAGA, RRAGC, RRAGD, RRAS, RRAS2, RRBP1, RREB1, RRM2, RRM2B, RRP12, RRP36, RRP8, RRP9, RSBN1, RSBN1L, RSF1, RSL24D1, RSPH1,
RSPH14, RSPH3, RSPH4A, RSPRY1, RSRC1, RSRC2, RSRP1, RSU1, RTCB, RTEL1, RTKN, RTL5, RTL8A, RTL8B, RTN1, RTN2, RTN4, RTN4IP1, RTN4R, RTN4RL1, RTN4RL2, RTRAF, RUBCN, RUBCNL, RUFY1,
RUFY3, RUMY1, RUMY2, RUNDC1, RUNDC3A, RUNDC3B, RUNX1, RUNX1T1, RUNX2, RUNX3, RUSC1, RUSC2, RUVBL2, RWDD2A, RWDD3, RWDD4, RXFP4, RYBP, RYK, S100A1, S100A10, S100A11, S100A13, S100A16, S100A2,
S100A3, S100A4, S100A6, S100B, S100P, S1PR1, SAAL1, SACK1B, SACK1E, SACK1G, SACM1L, SAE1, SAFB, SAFB2, SAG, SALL1, SALL2, SAMD10, SAMD11, SAMD12, SAMD13, SAMD14, SAMD3, SAMD4A, SAMD4B,
SAMD5, SAMHD1, SAMM50, SAMSN1, SAMTOR, SANBR, SAP130, SAP18, SAP30, SAP30L, SAR1B, SARAF, SARM1, SARS1, SARS2, SART3, SASH1, SAT1, SAT2, SATB1, SATB2, SAXO1, SAXO5, SAYSD1, SBF2,
SBK1, SBNO1, SBNO2, SCAF11, SCAF4, SCAF8, SCAI, SCAMP1, SCAMP2, SCAMP3, SCAMP4, SCAMP5, SCAND3, SCARF1, SCD, SCD5, SCFD1, SCFD2, SCG3, SCG5, SCGB1D2, SCLT1, SCMH1, SCN1B, SCN3B,
SCN4B, SCN7A, SCN9A, SCNM1, SCNN1G, SCO1, SCRN1, SCRN3, SCTR, SCYL1, SCYL2, SCYL3, SDC1, SDC2, SDC4, SDCBP, SDCCAG8, SDE2, SDF2, SDHAF1, SDS, SDSL, SEC11A, SEC13, SEC14L1,
SEC14L2, SEC16B, SEC22B, SEC22C, SEC23A, SEC23B, SEC23IP, SEC24A, SEC24D, SEC31A, SEC31B, SEC61B, SEC61G, SEC62, SEC63, SECISBP2, SECISBP2L, SEH1L, SEL1L2, SELENBP1, SELENOF, SELENOH, SELENOM, SELENOO, SELL,
SELPLG, SEMA3A, SEMA3B, SEMA3C, SEMA3D, SEMA3E, SEMA4B, SEMA4C, SEMA4D, SEMA5B, SEMA6A, SEMA6C, SEMA6D, SENP3, SENP6, SENP7, SENP8, SEPTIN1, SEPTIN10, SEPTIN11, SEPTIN2, SEPTIN5, SEPTIN6, SEPTIN7, SEPTIN8,
SEPTIN9, SERAC1, SERBP1, SERF2, SERINC3, SERINC4, SERINC5, SERP1, SERPINB1, SERPINB6, SERPINB8, SERPINE1, SERPINH1, SERPINI1, SERTAD1, SERTAD2, SERTAD3, SERTAD4, SERTM1, SESN1, SESN2, SESN3, SESTD1, SET, SETBP1,
SETD1A, SETD1B, SETD2, SETD3, SETD4, SETD5, SETD7, SETD9, SETDB1, SETDB2, SETMAR, SETX, SEZ6L2, SF1, SF3A2, SF3A3, SF3B1, SF3B3, SF3B4, SF3B5, SF3B6, SFI1, SFMBT2, SFR1, SFT2D1,
SFT2D2, SFXN1, SFXN2, SFXN3, SFXN5, SGCA, SGF29, SGK1, SGK3, SGMS1, SGMS2, SGO1, SGO2, SGPP1, SGSM2, SGTB, SH2B1, SH2B3, SH2D2A, SH2D3A, SH2D5, SH2D7, SH3BGR, SH3BGRL, SH3BGRL2,
SH3BGRL3, SH3BP1, SH3BP2, SH3D19, SH3GL3, SH3GLB1, SH3RF1, SH3RF2, SH3TC1, SH3YL1, SHBG, SHC1, SHC4, SHCBP1, SHF, SHH, SHISA5, SHISA8, SHISAL2B, SHKBP1, SHLD2, SHLD3, SHMT2, SHOC1, SHOC2,
SHOX2, SHPRH, SHROOM3, SHTN1, SIAH1, SIAH2, SIDT1, SIDT2, SIGIRR, SIGLEC11, SIGLEC6, SIK2, SIK3, SIKE1, SIM1, SIM2, SIN3A, SINHCAF, SIPA1L1, SIPA1L3, SIRAL2, SIRT1, SIRT2, SIT1, SIVA1,
SIX1, SIX2, SIX4, SIX5, SIX6, SKA1, SKA2, SKAP2, SKI, SKIC2, SKIC3, SKIC8, SKIDA1, SKIL, SKOR1, SKP1, SKP2, SLA, SLAIN1, SLAIN2, SLAMF6, SLAMF7, SLBP, SLC10A3, SLC10A4,
SLC10A7, SLC11A2, SLC12A2, SLC12A4, SLC12A5, SLC12A6, SLC12A8, SLC12A9, SLC14A2, SLC15A3, SLC16A1, SLC16A10, SLC16A11, SLC16A13, SLC16A2, SLC16A3, SLC16A6, SLC16A7, SLC16A9, SLC17A5, SLC17A7, SLC17A9, SLC18A3, SLC19A1, SLC19A2,
SLC1A1, SLC1A3, SLC1A4, SLC1A5, SLC20A2, SLC22A23, SLC22A4, SLC22A5, SLC23A2, SLC24A4, SLC25A1, SLC25A10, SLC25A11, SLC25A13, SLC25A14, SLC25A15, SLC25A16, SLC25A18, SLC25A21, SLC25A22, SLC25A23, SLC25A25, SLC25A26, SLC25A27, SLC25A28,
SLC25A29, SLC25A3, SLC25A30, SLC25A32, SLC25A35, SLC25A36, SLC25A37, SLC25A38, SLC25A4, SLC25A42, SLC25A44, SLC25A45, SLC25A51, SLC25A6, SLC26A11, SLC26A2, SLC26A6, SLC27A1, SLC27A3, SLC27A4, SLC27A6, SLC29A1, SLC29A2, SLC29A3, SLC2A1,
SLC2A11, SLC2A12, SLC2A13, SLC2A4, SLC2A4RG, SLC2A5, SLC2A6, SLC2A8, SLC30A10, SLC30A3, SLC30A5, SLC31A1, SLC33A1, SLC33A2, SLC35A3, SLC35A4, SLC35A5, SLC35B1, SLC35B2, SLC35B3, SLC35B4, SLC35C1, SLC35D2, SLC35E1, SLC35E2A,
SLC35E2B, SLC35E3, SLC35F1, SLC35F2, SLC35F5, SLC35G1, SLC35G2, SLC36A1, SLC37A1, SLC38A1, SLC38A10, SLC38A2, SLC38A3, SLC38A4, SLC38A5, SLC38A6, SLC38A9, SLC39A1, SLC39A11, SLC39A13, SLC39A14, SLC39A3, SLC39A6, SLC39A7, SLC39A8,
SLC39A9, SLC3A2, SLC41A1, SLC41A2, SLC43A1, SLC43A2, SLC44A1, SLC45A3, SLC46A1, SLC46A3, SLC47A1, SLC48A1, SLC49A4, SLC4A11, SLC4A1AP, SLC4A2, SLC4A4, SLC4A5, SLC4A7, SLC4A8, SLC50A1, SLC51A, SLC52A2, SLC5A5, SLC5A6,
SLC60A1, SLC61A1, SLC66A1, SLC66A3, SLC67A1, SLC67A1-AS, SLC68A1, SLC6A12, SLC6A15, SLC6A19, SLC6A6, SLC6A9, SLC75A1, SLC7A1, SLC7A6, SLC7A7, SLC7A8, SLC8A3, SLC9A1, SLC9A2, SLC9A5, SLC9A6, SLC9A8, SLC9B2, SLC9D1,
SLCO2A1, SLCO3A1, SLCO4C1, SLCO5A1, SLFN11, SLFN12L, SLFN13, SLFN5, SLFNL1, SLIT1, SLIT2, SLTM, SLX4, SLX4IP, SMAD1, SMAD3, SMAD4, SMAD5, SMAD6, SMAD7, SMAGP, SMAP1, SMAP2, SMARCA2, SMARCC1,
SMARCC2, SMARCD1, SMARCD2, SMARCD3, SMARCE1, SMC1A, SMC3, SMC4, SMC6, SMCHD1, SMDT1, SMG1, SMG5, SMG6, SMG7, SMG8, SMG9, SMIM10, SMIM10L1, SMIM13, SMIM14, SMIM15, SMIM26, SMIM29, SMIM30,
SMIM32, SMNDC1, SMO, SMOC2, SMPD1, SMPD2, SMPD4, SMPDL3A, SMPDL3B, SMTN, SMTNL2, SMUG1, SMURF2, SMYD2, SMYD3, SMYD5, SNAP25, SNAP29, SNAP91, SNAPC3, SNAPC5, SNAPIN, SNCA, SNCAIP, SNCB,
SNCG, SND1, SNED1, SNIP1, SNRNP25, SNRNP27, SNRNP40, SNRNP48, SNRNP70, SNRPA, SNRPA1, SNRPB, SNRPC, SNRPD1, SNRPD2, SNRPG, SNRPN, SNTA1, SNTB1, SNTB2, SNTG2, SNUPN, SNURF, SNX1, SNX10,
SNX11, SNX13, SNX14, SNX15, SNX16, SNX17, SNX18, SNX22, SNX25, SNX3, SNX30, SNX33, SNX5, SNX6, SNX7, SOAT1, SOBP, SOCS1, SOCS2, SOCS3, SOCS4, SOCS5, SOCS6, SOCS7, SOD2,
SOHLH2, SON, SORBS2, SORL1, SORT1, SOS2, SOST, SOWAHB, SOWAHC, SOWAHD, SOX12, SOX13, SOX18, SOX2, SOX21, SOX5, SOX6, SOX9, SP1, SP100, SP110, SP140, SP3, SP4, SP7,
SP8, SP9, SPACA9, SPAG1, SPAG16, SPAG4, SPAG5, SPAG7, SPAG9, SPART, SPATA1, SPATA13, SPATA17, SPATA20, SPATA2L, SPATA31F1, SPATA6, SPATA9, SPATC1, SPATS2, SPATS2L, SPC24, SPC25, SPCS1, SPDYA,
SPDYC, SPECC1, SPEF1, SPEG, SPEN, SPESP1, SPG11, SPG21, SPHK1, SPIB, SPICE1, SPIN1, SPIN2B, SPINDOC, SPINK13, SPIRE1, SPIRE2, SPMAP2, SPMIP2, SPNS2, SPOCK2, SPON1, SPON2, SPOP, SPOPL,
SPPL2A, SPPL2B, SPPL3, SPRED1, SPRED2, SPRED3, SPRY1, SPRY2, SPRY4, SPRYD3, SPRYD4, SPRYD7, SPSB1, SPSB3, SPSB4, SPTA1, SPTAN1, SPTB, SPTBN1, SPTBN4, SPTLC2, SPTSSB, SPTY2D1, SPX, SQOR,
SQSTM1, SRC, SRCAP, SRCIN1, SRD5A3, SREBF1, SREBF2, SREK1, SRF, SRFBP1, SRGAP1, SRGAP2, SRGAP2B, SRGAP2C, SRGAP3, SRGN, SRI, SRM, SRP14, SRP19, SRP54, SRP68, SRP72, SRP9, SRPK1,
SRPRB, SRRD, SRRM1, SRRM2, SRRM3, SRRT, SRSF1, SRSF11, SRSF12, SRSF2, SRSF3, SRSF5, SRSF7, SRSF8, SRXN1, SS18, SS18L2, SSBP1, SSBP2, SSBP3, SSBP4, SSH2, SSH3, SSR1, SSR2,
SSR3, SSR4, SSRP1, SSTR5, SSU72, SSX2IP, ST13, ST20, ST3GAL1, ST3GAL2, ST3GAL3, ST3GAL5, ST3GAL6, ST6GAL1, ST6GALNAC2, ST6GALNAC4, ST6GALNAC5, ST6GALNAC6, ST7, ST7L, ST8SIA4, STAG2, STAG3, STAM, STAM2,
STAMBPL1, STAP1, STAP2, STARD10, STARD13, STARD3, STARD3NL, STARD6, STARD8, STARD9, STAT1, STAT2, STAT3, STAT4, STAT5A, STAT5B, STAT6, STAU1, STAU2, STEAP2, STEAP3, STIL, STIM1, STIM2, STING1,
STK10, STK11, STK11IP, STK16, STK17A, STK17B, STK25, STK26, STK3, STK32A, STK32B, STK32C, STK33, STK35, STK36, STK38L, STK39, STK4, STK40, STMN1, STMN3, STMN4, STMND1, STN1, STOML1,
STOML2, STON2, STOX1, STOX2, STPG1, STRA6, STRADA, STRADB, STRAP, STRIP1, STRIP2, STRN, STRN3, STT3A, STT3B, STUB1, STUM, STX12, STX18, STX1A, STX1B, STX2, STX3, STX5, STX6,
STX7, STX8, STXBP1, STXBP5, STXBP5L, STYK1, STYX, STYXL1, SUB1, SUCLA2, SUCLG1, SUCO, SUGCT, SUGP1, SUGT1, SULF1, SULF2, SULT1B1, SULT1C2, SULT1C4, SUMF2, SUN2, SUOX, SUPT20H, SUPT3H,
SUPT4H1, SUPT5H, SUPT6H, SUPT7L, SUPV3L1, SURF1, SURF2, SUSD2, SUSD4, SUV39H1, SUV39H2, SUZ12, SV2A, SV2C, SVIL, SVIP, SVOP, SWT1, SYAP1, SYBU, SYCE1L, SYCN, SYCP2, SYCP2L, SYDE1,
SYDE2, SYF2, SYK, SYMPK, SYN2, SYNC, SYNCRIP, SYNE1, SYNE2, SYNGAP1, SYNGR1, SYNGR3, SYNGR4, SYNJ1, SYNJ2, SYNM, SYNPO, SYNPO2, SYP, SYPL1, SYS1, SYS1-DBNDD2, SYT1, SYT11, SYT17,
SYT2, SYT3, SYT5, SYT6, SYT7, SYT8, SYT9, SYTL1, SYTL2, SYTL3, SYTL4, SYVN1, SZRD1, SZT2, TAB1, TAB2, TAC1, TACC1, TACC2, TACO1, TADA1, TAF10, TAF11, TAF12, TAF13,
TAF15, TAF1D, TAF2, TAF4, TAF4B, TAF6, TAF6L, TAF7, TAF9, TAFA2, TAFAZZIN, TAGLN2, TAMALIN, TAMM41, TANC1, TANK, TAOK1, TAOK2, TAP1, TAPBP, TAPT1, TARBP2, TARDBP, TARS1, TARS2,
TARS3, TAS1R1, TAS2R14, TASL, TASOR, TASOR2, TATDN2, TATDN3, TAX1BP1, TAX1BP3, TBC1D1, TBC1D10A, TBC1D10B, TBC1D10C, TBC1D12, TBC1D13, TBC1D14, TBC1D15, TBC1D16, TBC1D17, TBC1D19, TBC1D2, TBC1D20, TBC1D22A, TBC1D23,
TBC1D24, TBC1D25, TBC1D2B, TBC1D30, TBC1D32, TBC1D4, TBC1D5, TBC1D7, TBC1D8, TBC1D8B, TBC1D9B, TBCB, TBCC, TBCD, TBCE, TBK1, TBKBP1, TBL1X, TBL1XR1, TBL2, TBL3, TBP, TBPL1, TBX1, TBX18,
TBX20, TBX21, TBX3, TBX6, TBXA2R, TBXT, TCAF1, TCAIM, TCAP, TCEAL4, TCEANC, TCEANC2, TCERG1, TCF12, TCF25, TCF3, TCF4, TCF7, TCF7L1, TCF7L2, TCHP, TCN2, TCP11L1, TCTN1, TCTN3,
TDP2, TDRD3, TDRP, TEAD1, TEAD3, TEAD4, TEC, TECPR2, TECR, TEDC1, TEDC2, TEF, TEFM, TEKT2, TEKTIP1, TEN1, TENM3, TENM4, TENT2, TENT4A, TENT4B, TENT5B, TEP1, TERB2, TERF2,
TERF2IP, TES, TESK1, TESK2, TESMIN, TET1, TET2, TET3, TEX10, TEX14, TEX2, TEX22, TEX264, TEX38, TEX46, TEX9, TFAM, TFAP2A, TFAP4, TFB1M, TFB2M, TFCP2, TFDP1, TFEB, TFG,
TFIP11, TFPI, TFPI2, TG, TGDS, TGFB1, TGFB2, TGFB3, TGFBR2, TGFBR3, TGFBRAP1, TGIF1, TGIF2, TGIF2-RAB5IF, TGS1, THADA, THAP1, THAP10, THAP12, THAP2, THAP3, THAP5, THAP6, THAP7, THAP8,
THAP9, THBD, THBS1, THBS3, THBS4, THEM4, THEM6, THNSL1, THOC5, THOC6, THOC7, THPO, THRAP3, THRB, THSD4, THSD7A, THTPA, THUMPD3, THYN1, TIA1, TIAL1, TIAM1, TIAM2, TIFA, TIGAR,
TIGD1, TIGD2, TIGD4, TIMELESS, TIMM10B, TIMM17A, TIMM17B, TIMM22, TIMM23, TIMM23B, TIMM44, TIMM8A, TIMM9, TIMMDC1, TIMP2, TINCR, TINF2, TIPARP, TIPE1, TIPE3, TIPIN, TIPRL, TJAP1, TJP1, TJP2,
TK2, TKFC, TKT, TLCD1, TLCD2, TLCD3A, TLCD3B, TLCD4, TLCD4-RWDD3, TLDC2, TLE1, TLE2, TLE3, TLE4, TLE5, TLE6, TLK1, TLK2, TLL2, TLN1, TLNRD1, TLR1, TLR5, TLX1, TLX3,
TM2D1, TM2D3, TM4SF19, TM4SF4, TM6SF1, TM7SF3, TM9SF1, TM9SF2, TM9SF3, TMA16, TMA7, TMBIM1, TMBIM4, TMBIM6, TMC4, TMC6, TMC7, TMC8, TMCC1, TMCC2, TMCC3, TMCO1, TMCO6, TMED1, TMED4,
TMED5, TMED9, TMEFF2, TMEM100, TMEM101, TMEM106B, TMEM106C, TMEM107, TMEM11, TMEM116, TMEM117, TMEM120B, TMEM121, TMEM121B, TMEM123, TMEM126A, TMEM128, TMEM131, TMEM131L, TMEM132A, TMEM132E, TMEM134, TMEM135, TMEM138, TMEM139,
TMEM143, TMEM144, TMEM145, TMEM14A, TMEM156, TMEM160, TMEM164, TMEM165, TMEM167A, TMEM167B, TMEM169, TMEM170B, TMEM178B, TMEM179B, TMEM18, TMEM182, TMEM184A, TMEM184B, TMEM184C, TMEM187, TMEM190, TMEM191B, TMEM191C, TMEM192, TMEM200A,
TMEM200C, TMEM205, TMEM209, TMEM219, TMEM220, TMEM221, TMEM222, TMEM229B, TMEM230, TMEM231, TMEM232, TMEM242, TMEM243, TMEM245, TMEM248, TMEM25, TMEM250, TMEM253, TMEM254, TMEM255A, TMEM255B, TMEM256, TMEM256-PLSCR3, TMEM258, TMEM259,
TMEM26, TMEM263, TMEM266, TMEM268, TMEM273, TMEM278, TMEM33, TMEM37, TMEM39A, TMEM39B, TMEM40, TMEM41A, TMEM43, TMEM44, TMEM50A, TMEM50B, TMEM51, TMEM52, TMEM59, TMEM59L, TMEM62, TMEM63A, TMEM63B, TMEM64, TMEM65,
TMEM67, TMEM68, TMEM69, TMEM70, TMEM71, TMEM79, TMEM87A, TMEM88, TMEM8B, TMEM9, TMEM91, TMEM94, TMF1, TMLHE, TMOD1, TMOD2, TMPO, TMPPE, TMPRSS11B, TMPRSS3, TMSB10, TMSB15A, TMSB15B, TMSB4X, TMT1A,
TMT1B, TMTC1, TMTC2, TMTC3, TMTC4, TMUB1, TMUB2, TMX1, TMX2, TMX3, TMX4, TNC, TNF, TNFAIP1, TNFAIP2, TNFAIP3, TNFAIP8, TNFRSF10A, TNFRSF10C, TNFRSF10D, TNFRSF14, TNFRSF17, TNFRSF18, TNFRSF19, TNFRSF1A,
TNFRSF1B, TNFRSF21, TNFRSF8, TNFSF10, TNFSF12, TNFSF13, TNFSF13B, TNFSF8, TNIK, TNIP1, TNIP2, TNK2, TNKS, TNNI2, TNNI3K, TNNT1, TNPO1, TNPO2, TNPO3, TNRC18, TNRC6A, TNRC6B, TNS1, TNS2, TNS4,
TOB1, TOB2, TOE1, TOGARAM1, TOLLIP, TOM1, TOM1L1, TOM1L2, TOMM34, TOMM40L, TOMM6, TOMM7, TOMM70, TONSL, TOP1, TOP1MT, TOP6BL, TOPBP1, TOPORS, TOR1AIP1, TOR3A, TOR4A, TOX, TOX2, TOX4,
TP53, TP53BP1, TP53BP2, TP53I11, TP53I13, TP53I3, TP53INP1, TP53INP2, TP53RK, TP73, TPBG, TPBGL, TPCN1, TPD52L1, TPD52L2, TPI1, TPM1, TPM3, TPM4, TPMT, TPP1, TPP2, TPR, TPRA1, TPRG1,
TPRKB, TPRN, TPT1, TPX2, TRABD2A, TRABD2B, TRADD, TRAF1, TRAF2, TRAF3, TRAF3IP2, TRAF3IP3, TRAF4, TRAF5, TRAFD1, TRAJ5, TRAJ56, TRAJ57, TRAJ7, TRAK1, TRAK2, TRAM1, TRAPPC1, TRAPPC10, TRAPPC11,
TRAPPC13, TRAPPC2, TRAPPC2B, TRAPPC3, TRAPPC5, TRAPPC6A, TRAPPC8, TRAPPC9, TRBC1, TRBJ2-3, TRBJ2-4, TRBJ2-5, TRBJ2-6, TRBJ2-7, TRBV15, TRDMT1, TRERF1, TREX1, TRGV2, TRIB1, TRIB2, TRIB3, TRIM11, TRIM13, TRIM14,
TRIM15, TRIM2, TRIM21, TRIM22, TRIM23, TRIM24, TRIM26, TRIM27, TRIM28, TRIM3, TRIM32, TRIM33, TRIM36, TRIM37, TRIM38, TRIM39, TRIM4, TRIM41, TRIM45, TRIM46, TRIM47, TRIM5, TRIM52, TRIM56, TRIM59,
TRIM6, TRIM6-TRIM34, TRIM62, TRIM65, TRIM67, TRIM68, TRIM69, TRIM7, TRIM8, TRIM9, TRIO, TRIOBP, TRIP10, TRIP11, TRIP12, TRIP4, TRIP6, TRIQK, TRMT1, TRMT10A, TRMT10C, TRMT112, TRMT13, TRMT1L, TRMT2A,
TRMT44, TRMT5, TRMT6, TRMT61A, TRMT9B, TRNP1, TRNT1, TRO, TRPC3, TRPC4, TRPC4AP, TRPM3, TRPM4, TRPM8, TRPS1, TRPV2, TRPV3, TRRAP, TRUB2, TSC1, TSC22D1, TSC22D2, TSC22D3, TSC22D4, TSEN15,
TSEN2, TSEN34, TSEN54, TSFM, TSGA10, TSHR, TSHZ1, TSHZ3, TSKU, TSLIG1, TSLIG2, TSLIG3A, TSLIG3B, TSLP, TSN, TSNAX, TSNAX-DISC1, TSNAXIP1, TSPAN1, TSPAN10, TSPAN12, TSPAN14, TSPAN2, TSPAN31, TSPAN32,
TSPAN33, TSPAN5, TSPAN8, TSPAN9, TSPO, TSPOAP1, TSPYL2, TSPYL4, TSR1, TSSK3, TST, TSTD2, TTBK1, TTBK2, TTC1, TTC13, TTC22, TTC23, TTC28, TTC29, TTC31, TTC32, TTC34, TTC38, TTC39A,
TTC39C, TTC4, TTC5, TTC6, TTC7A, TTC9, TTC9C, TTF2, TTI1, TTI2, TTL, TTLL13, TTLL3, TTLL4, TTLL5, TTLL6, TTLL7, TTLL8, TTLL9, TTYH2, TTYH3, TUB, TUBA1A, TUBA1B, TUBA1C,
TUBA4A, TUBA4B, TUBB, TUBB2A, TUBB2B, TUBB3, TUBB6, TUBD1, TUBG1, TUBG2, TUBGCP3, TUBGCP5, TUFM, TULP1, TULP4, TUNAR, TUSC1, TUT1, TVP23B, TVP23C, TWF1, TWIST1, TXLNA, TXLNG, TXN2,
TXNDC12, TXNDC15, TXNDC16, TXNDC17, TXNDC5, TXNIP, TXNL1, TXNL4A, TXNL4B, TXNRD1, TXNRD2, TYK2, TYMS, TYRO3, TYRP1, TYSND1, TYW5, TZMP1, U2AF1L4, U2AF2, U2SURP, UACA, UAP1, UBA1, UBA2,
UBA3, UBA5, UBA52, UBAC1, UBALD1, UBALD2, UBASH3B, UBB, UBC, UBE2A, UBE2B, UBE2D1, UBE2D2, UBE2D3, UBE2E1, UBE2E3, UBE2F, UBE2F-SCLY, UBE2G1, UBE2H, UBE2I, UBE2J1, UBE2K, UBE2L3, UBE2L5,
UBE2N, UBE2Q1, UBE2Q2, UBE2R2, UBE2V1, UBE2V2, UBE2Z, UBE4B, UBIAD1, UBL3, UBL5, UBL7, UBN1, UBN2, UBOX5, UBP1, UBQLN1, UBQLN4, UBR2, UBR4, UBR5, UBR7, UBTD1, UBTD2, UBTF,
UBXN1, UBXN10, UBXN11, UBXN2A, UBXN2B, UBXN4, UBXN6, UBXN7, UCHL1, UCHL5, UCK2, UCKL1, UCP2, UEVLD, UFC1, UFD1, UFL1, UFM1, UFSP1, UGCG, UGDH, UGGT2, UGP2, UGT3A2, UHMK1,
UHRF2, UIMC1, ULBP1, ULBP2, ULK3, ULK4, UMAD1, UMODL1, UNC13B, UNC13C, UNC13D, UNC45A, UNC5C, UNC79, UNC80, UNC93B1, UNK, UNKL, UPF2, UPF3A, UPF3B, UPK2, UPK3BL1, UPP1, UPP2,
UPRT, UQCC1, UQCC2, UQCC3, UQCC5, UQCC6, UQCR10, UQCR11, UQCRC2, URB1, URGCP, URI1, URM1, UROD, UROS, USE1, USF2, USF3, USP1, USP11, USP13, USP15, USP17L24, USP18, USP2,
USP22, USP24, USP25, USP27X, USP3, USP31, USP32, USP33, USP34, USP35, USP36, USP37, USP38, USP39, USP4, USP40, USP42, USP43, USP44, USP45, USP47, USP49, USP5, USP54, USP7,
USP9X, USPL1, UST, UTP11, UTP14A, UTP15, UTP18, UTP3, UTP4, UTP6, UTRN, UTS2B, UVRAG, UXT, VAC14, VAMP1, VAMP2, VAMP4, VANGL1, VANGL2, VAPA, VAPB, VARS1, VARS2, VASH1,
VASH2, VAT1, VAV3, VAX1, VAX2, VCAN, VCF1, VCL, VCP, VCPIP1, VDAC2, VDR, VEGFA, VEPH1, VEZF1, VEZT, VGF, VGLL2, VGLL3, VGLL4, VHL, VIM, VIPAS39, VIPR1, VIRMA,
VKORC1, VKORC1L1, VLDLR, VMA22, VMP1, VOPP1, VPS11, VPS13A, VPS13B, VPS13C, VPS16, VPS26B, VPS26C, VPS28, VPS29, VPS33A, VPS33B, VPS35, VPS35L, VPS37B, VPS37C, VPS39, VPS41, VPS45, VPS4B,
VPS50, VPS51, VPS53, VPS54, VPS8, VRK3, VRTN, VSIG10, VSIG8, VSIR, VSNL1, VSTM2A, VSTM2B, VTA1, VTI1B, VTN, VWA5B1, VWA5B2, VWA7, VWA8, VWDE, WAC, WAPL, WARS1, WARS2,
WAS, WASF1, WASF2, WASF3, WASHC4, WASL, WBP1, WBP1L, WBP4, WDCP, WDFY3, WDHD1, WDPCP, WDR1, WDR12, WDR13, WDR19, WDR20, WDR24, WDR25, WDR26, WDR27, WDR31, WDR35, WDR36,
WDR37, WDR41, WDR43, WDR44, WDR45, WDR46, WDR47, WDR48, WDR5, WDR53, WDR55, WDR59, WDR62, WDR7, WDR70, WDR74, WDR75, WDR76, WDR81, WDR82, WDR83OS, WDR87, WDR89, WDR90, WDR91,
WDR97, WDSUB1, WDTC1, WEE1, WFDC12, WFDC2, WFDC3, WFS1, WHAMM, WHR1, WHRN, WIF1, WIPF1, WIPF2, WIPI1, WLS, WNK1, WNK3, WNT1, WNT10A, WNT10B, WNT16, WNT2B, WNT5A, WNT5B,
WNT8A, WNT9A, WRAP53, WRAP73, WRN, WRNIP1, WSB1, WSB2, WT1, WTAP, WTIP, WWC1, WWC2, WWC3, WWP1, WWTR1, XIAP, XIRP2, XKR6, XKR9, XKRX, XPNPEP1, XPNPEP3, XPO1, XPO4,
XPO5, XPO6, XPO7, XRCC1, XRCC4, XRN2, XRRA1, XXYLT1, XYLB, XYLT1, YAE1, YAF2, YAP1, YARS1, YARS2, YBEY, YBX1, YBX3, YEATS4, YES1, YIF1B, YIPF4, YJU2, YKT6, YME1L1,
YOD1, YPEL1, YPEL2, YPEL5, YRDC, YTHDF1, YTHDF2, YTHDF3, YWHAB, YWHAE, YWHAG, YWHAQ, YWHAZ, YY1, YY1AP1, ZAR1, ZBED11, ZBED4, ZBED5, ZBED6, ZBED8L, ZBTB1, ZBTB10, ZBTB11, ZBTB14,
ZBTB16, ZBTB17, ZBTB18, ZBTB2, ZBTB20, ZBTB21, ZBTB22, ZBTB25, ZBTB33, ZBTB35, ZBTB37, ZBTB38, ZBTB4, ZBTB40, ZBTB41, ZBTB42, ZBTB44, ZBTB45, ZBTB49, ZBTB5, ZBTB6, ZBTB7A, ZBTB7B, ZBTB7C, ZBTB8A,
ZBTB9, ZC2HC1A, ZC2HC1C, ZC3H10, ZC3H11A, ZC3H12A, ZC3H12C, ZC3H12D, ZC3H14, ZC3H4, ZC3H7A, ZC3H7B, ZC3HAV1, ZC3HC1, ZC4H2, ZCCHC12, ZCCHC14, ZCCHC17, ZCCHC2, ZCCHC24, ZCCHC7, ZCCHC8, ZCCHC9, ZCRB1, ZCWPW1,
ZCWPW2, ZDHHC1, ZDHHC12, ZDHHC13, ZDHHC14, ZDHHC16, ZDHHC17, ZDHHC19, ZDHHC2, ZDHHC22, ZDHHC23, ZDHHC24, ZDHHC3, ZDHHC4, ZDHHC5, ZDHHC6, ZDHHC8, ZDHHC9, ZEB1, ZEB2, ZER1, ZFAND1, ZFAND3, ZFAND4, ZFAND5,
ZFAND6, ZFAT, ZFC3H1, ZFHX2, ZFHX4, ZFP14, ZFP3, ZFP30, ZFP36, ZFP36L1, ZFP36L2, ZFP57, ZFP62, ZFP64, ZFP69B, ZFP90, ZFPM2, ZFR, ZFTRAF1, ZFX, ZFYVE1, ZFYVE16, ZFYVE19, ZFYVE9, ZGPAT,
ZHX1, ZHX1-C8orf76, ZHX2, ZHX3, ZIC2, ZIC5, ZKSCAN1, ZKSCAN2, ZKSCAN3, ZKSCAN5, ZKSCAN7, ZKSCAN8, ZMAT3, ZMAT5, ZMIZ1, ZMIZ2, ZMPSTE24, ZMYM1, ZMYM2, ZMYM3, ZMYM5, ZMYM6, ZMYND10, ZMYND11, ZMYND19,
ZMYND8, ZNF10, ZNF100, ZNF101, ZNF117, ZNF136, ZNF142, ZNF143, ZNF146, ZNF148, ZNF160, ZNF165, ZNF174, ZNF177, ZNF181, ZNF184, ZNF19, ZNF195, ZNF197, ZNF200, ZNF207, ZNF212, ZNF214, ZNF215, ZNF217,
ZNF219, ZNF221, ZNF222, ZNF224, ZNF225, ZNF226, ZNF227, ZNF23, ZNF230, ZNF236, ZNF24, ZNF248, ZNF25, ZNF250, ZNF254, ZNF256, ZNF26, ZNF260, ZNF263, ZNF266, ZNF267, ZNF273, ZNF274, ZNF276, ZNF277,
ZNF280C, ZNF280D, ZNF282, ZNF283, ZNF284, ZNF286A, ZNF286B, ZNF292, ZNF3, ZNF302, ZNF318, ZNF322, ZNF326, ZNF329, ZNF331, ZNF334, ZNF335, ZNF337, ZNF33A, ZNF33B, ZNF34, ZNF341, ZNF343, ZNF345, ZNF346,
ZNF347, ZNF35, ZNF354A, ZNF354B, ZNF354C, ZNF365, ZNF367, ZNF382, ZNF383, ZNF384, ZNF385B, ZNF391, ZNF395, ZNF396, ZNF397, ZNF398, ZNF404, ZNF41, ZNF410, ZNF416, ZNF417, ZNF425, ZNF428, ZNF432, ZNF433,
ZNF436, ZNF438, ZNF44, ZNF441, ZNF442, ZNF443, ZNF445, ZNF446, ZNF449, ZNF45, ZNF451, ZNF460, ZNF461, ZNF462, ZNF467, ZNF470, ZNF473, ZNF48, ZNF484, ZNF486, ZNF487, ZNF488, ZNF491, ZNF496, ZNF497,
ZNF501, ZNF510, ZNF513, ZNF517, ZNF518A, ZNF519, ZNF521, ZNF524, ZNF527, ZNF529, ZNF536, ZNF540, ZNF543, ZNF548, ZNF554, ZNF557, ZNF558, ZNF559, ZNF561, ZNF563, ZNF564, ZNF565, ZNF566, ZNF567, ZNF569,
ZNF57, ZNF570, ZNF574, ZNF579, ZNF580, ZNF581, ZNF584, ZNF585A, ZNF585B, ZNF587B, ZNF592, ZNF593, ZNF596, ZNF597, ZNF598, ZNF599, ZNF605, ZNF608, ZNF609, ZNF616, ZNF620, ZNF622, ZNF623, ZNF625, ZNF625-ZNF20,
ZNF627, ZNF628, ZNF629, ZNF638, ZNF639, ZNF641, ZNF644, ZNF652, ZNF654, ZNF655, ZNF66, ZNF667, ZNF668, ZNF669, ZNF671, ZNF672, ZNF674, ZNF675, ZNF678, ZNF680, ZNF684, ZNF687, ZNF688, ZNF689, ZNF691,
ZNF692, ZNF696, ZNF697, ZNF7, ZNF701, ZNF703, ZNF704, ZNF706, ZNF707, ZNF709, ZNF71, ZNF710, ZNF711, ZNF714, ZNF718, ZNF721, ZNF736, ZNF740, ZNF747, ZNF749, ZNF750, ZNF75D, ZNF76, ZNF761, ZNF764,
ZNF768, ZNF771, ZNF774, ZNF775, ZNF777, ZNF780A, ZNF780B, ZNF782, ZNF784, ZNF786, ZNF787, ZNF788P, ZNF790, ZNF792, ZNF793, ZNF799, ZNF8, ZNF800, ZNF81, ZNF821, ZNF823, ZNF827, ZNF83, ZNF836, ZNF839,
ZNF84, ZNF843, ZNF844, ZNF846, ZNF85, ZNF850, ZNF852, ZNF860, ZNF862, ZNF875, ZNF891, ZNF93, ZNHIT6, ZNRD2, ZNRF2, ZNRF3, ZPBP2, ZPR1, ZRANB2, ZRANB3, ZRSR2, ZSCAN23, ZSCAN25, ZSCAN26, ZSCAN31,
ZSCAN32, ZSCAN9, ZSWIM2, ZSWIM5, ZSWIM6, ZSWIM9, ZW10, ZWILCH, ZYX, ZZEF1, ZZZ3
